Curated Gene Ontology annotations of one organism
Evidence codes: ISS sequence or structural similarity

mitochondrial inner membrane (cellular component, GO:0005743)
- MT-CYB (Cytochrome b): located in, ISS

Organism: Thomomys mazama
